# Hartnup disease

Organism: Homo sapiens
Source: GenCC gene-disease validity submissions

Genes (2):
- SLC6A19 (solute carrier family 6 member 19): definitive (autosomal recessive, ClinGen) PMID:15044460 PMID:15286787; strong (autosomal recessive, Labcorp Genetics (formerly Invitae)) PMID:15286787 PMID:15286788; supportive (autosomal recessive, Orphanet) PMID:15286787 PMID:15286788; strong (autosomal recessive, PanelApp Australia); 2 more
- CLTRN (collectrin, amino acid transport regulator): supportive (autosomal recessive, Orphanet) PMID:31520464

Identifier: MONDO:0009324
